Organism: Homo sapiens
Source: ChEA3 tissue library, adipose
Content: genes co-expressed with the factor in samples of this tissue

Co-expressed genes (300):
BTBD10, EEF1AKMT1, RPA3, TXNDC9, PSMG1, NSMCE3, PDCL3, ZKSCAN4, COMMD3-BMI1, XTBD1, BRIX1, MAGEH1, VTA1, ZNG1B, SELENOK, ZSCAN21, DERL2, SUV39H2, INTS7, DRG1, PIGV, TMEM9B, ZCCHC4, GPATCH3, PEX11B,
RNF8, ZSCAN12P1, MCAT, UMPS, ABHD17B, C10orf95, CTU2, ZNF518B, MCUB, C11orf98, FAM86EP, FTLP3, RP11-196I18.3, HOXA1, TESK2, CENPI, RP11-110J1.2, KCNIP4, ALDH8A1, GAPDHP2, PARP4P2, RP11-832N8.1, EIF3LP2, RPL3P8, KB-67B5.12,
C17orf107, RPL7AP64, SERINC4, CLBA1, UTS2, AL353662.1, YOD1, SLC35B1, GBA1LP, GAPDHP33, BHLHE22, RNF181, NDUFC2-KCTD14, VENTXP4, SNX6, SERPINE3, CSTL1, ARPIN-AP3S2, NSUN6, AIMP2, TCEAL8, FGF9, TRUB1, TOPORS, NUDCD2,
C1orf216, PRKAG1, SIGLEC7, IFT22, ZNF398, MIEF2, ZNF85, CRIPT, NDUFB6, SAMTOR, DAD1, SUMO1, CHMP7, ASGR1, CFAP68, RP11-124D2.7, AP4M1, NANS, PPBP, NAMPTP1, C16orf89, MRPL32, RPL6P27, RNF114, RPL19P14,
BCL2L11, FRMPD1, PSMD14, PEX16, CTR9, SESN1, TRIAP1, HMGN5, PWP1, KLHL27, MORN2, SF3B6, RPL39, LYRM1, ELP4, ADRA2B, PSMD13, HAX1, ZNF277, HGH1, KLC3, MANEA, TRPT1, MRPL13, ATP5PB,
NABP2, COPS4, PUS3, RPF1, MMADHC, ALG5, SS18L2, SMIM19, NDUFAF8, EIF3M, NFKBIE, PFDN4, LUZP2, CBR1, CTBS, PHYH, COPS3, C8orf44, IFTAP, LACTB, TRIP4, FBH1, TMEM167A, EPC2, SLC25A32,
TRAPPC14, TAF9, OTUD3, CLCN5, PHF5A, MCTS1, PSMA1, METAP2, ZC2HC1A, TMCO1, EIF3J, GON7, PSMA5, AIMP1, NAPB, BNIP1, EIF3H, PSMA6, POMK, TNFAIP8, GDI2, PSMD10, RDH14, EXOC6, PSMA4,
SNRPE, MRPL50, SARNP, ELP3, CISD1, EIF3I, COX7A2L, CISD2, DPCD, GLO1, PEX7, CLP1, SERP1, TRAPPC2B, TIMM17A, THAP1, ERP44, PTPRT, TIPRL, CETN2, DERA, MRPL1, SSBP1, TMEM60, MRPS35,
CGRRF1, TIMM44, AK6, MRPL18, OXSM, UTP4, YIPF5, ADPRM, RPF2, RP11-804M7.1, TXN, ASCC1, RHEB, DPY30, AP5M1, YAE1, TMEM126A, LAMC2, BCAS2, PIGB, APTX, ATP6V1D, SHLD3, KIFBP, FASTKD3,
LAMP2, C14orf119, DDB2, SNRNP35, FUNDC1, COQ3, GTF2F2, POMP, CCT8, AARSD1, TRMT10C, RPS17, CHRNB2, RPL26L1, COMMD8, ATXN10, SLC2A13, TOMM22, EEF1E1, GSKIP, TOMM5, TEX2, SELENOT, MAD2L1BP, NDUFAF2,
GMPPB, CSNK2A3, DDX20, TMEM222, SDHAF3, VDAC2, ACTR10, KARS1, RTCB, MTFR1, ATP6V0E1, COPZ1, MTERF3, C8orf76, KAT14, RPL10A, NUDT2, OLA1, DPH3, GLRX3, HSBP1, XRCC4, TEX30, COPS7A, RARS2,
MTMR2, THOC7, C18ORF21, TMEM14A, MRPL45, RPS24, SDF2, EEF1B2, PDZD11, IER3IP1, ILF2, MAIP1, LNP1, PPP2R3C, GNG10, YIPF1, NAT1, LINC02693, RWDD4, H2AC18, DUT, SPP2, APEH, RPS7, ERGIC3

Transcription factor: GTF2B (general transcription factor IIB)
